# Regulation of Protein Deacetylation (GO:0090311)

Organism: Homo sapiens
Source: Enrichr library GO Biological Process 2026
Set type: genes annotated to a Gene Ontology biological process
Resource: http://www.geneontology.org/

Genes (14):
- BRMS1 (BRMS1 transcriptional repressor and anoikis regulator)
- CCAR2 (cell cycle and apoptosis regulator 2)
- DR1 (down-regulator of transcription 1)
- EP300 (EP300 lysine acetyltransferase)
- KAT14 (lysine acetyltransferase 14)
- KAT2A (lysine acetyltransferase 2A)
- MBIP (MAP3K12 binding inhibitory protein 1)
- NNMT (nicotinamide N-methyltransferase)
- SGF29 (SAGA complex associated factor 29)
- TADA2A (transcriptional adaptor 2A)
- TADA3 (transcriptional adaptor 3)
- WDR5 (WD repeat domain 5)
- YEATS2 (YEATS domain containing 2)
- ZZZ3 (zinc finger ZZ-type containing 3)
